Organism: Homo sapiens
Source: ChEA3 tissue library, endocrine glands
Content: genes co-expressed with the factor in samples of this tissue

Co-expressed genes (300):
OPALIN, RP11-629O4.1, LCE5A, THAP12P8, NENFP2, OR4G2P, PVALEF, NECAP1P1, EIF4BP4, CST9, DGAT2L7P, USP17L23, RP11-47A17.2, HSFX2, PPIL1P1, RP11-10F11.2, LRRC37A12P, CACNG5, RP11-116B19.2, OR52E1, RP11-109L13.5, EVX2, RP11-636N17.1, MRPL40P1, FAM27E2,
MSMB, AF146191.8, CSTP2, MICC, RP11-140C5.3, OR2A12, RP13-75G22.1, AL590762.7, TRBV6-1, IZUMO1R, RP11-66N5.2, ALG1L7P, CTD-2195M18.2, VN1R96P, DEFB127, CYP4F9P, RP11-419M24.1, CH17-128G5.1, KIF18BP1, FAM197Y9, RP11-34H11.3, RP11-54C4.2, GPR101, RP11-266L9.3, DNAI2,
SDR42E1P1, ARSLP1, RP11-747I9.1, RP11-791G16.5, RP1-305G21.1, TMEM82, C8orf74, RP11-182E14.1, MRPL2P1, CTC-447K7.1, ACTL9, OR2A5, ADAM21P1, RFPL3, IGLVV-58, PPP1R2P4, ENPP7P14, SPACA5B, KATNBL1P2, GRM5, ABCG8, IGLVI-38, RP11-483E23.3, GAPDHP54, USP17L27,
USP17L28, USP17L29, USP17L30, RP11-740N7.4, OR5M4P, PABPC1P5, BTBD6P1, KRT17P2, USP17L5, IGHVIII-11-1, RP11-12L8.2, MCCD1P2, OR5D18, AC105342.1, CYP26A1, RP11-440D17.5, POM121L2, EPX, RP11-313I2.10, TRIM50, OR6M2P, TTLL13, RP11-211A18.2, UNC93B4, RP11-588L15.1,
RP5-850E9.3, RP1-153P14.3, BNIP5, PGLYRP4, GOLGA6B, RPL12P44, RP11-1084J3.3, RP11-460I13.6, CTD-3187F8.15, SDR42E1P4, RP11-1217F2.17, SDR42E1P2, MTND6P6, RP11-292I17.1, AC013403.13, RP5-1136G13.1, RP11-355B11.1, RP11-503I22.2, RP11-170N16.1, MRPS6P4, TRIM60P15, FAM166AP10, HAUS1P2, RP11-101B14.1, ACTR3BP2,
HNRNPA1P58, KRT18P15, SPMIP7, CROCCP5, HTR6, IGKV1OR2-2, FOSL1P1, AC000081.2, ACE3P, GLYATL1P4, RP11-588F10.1, RP11-1100L3.4, DNAJA1P5, SCGN, CTB-95D12.1, OR10H1, GABRR3, RP11-160C18.2, PDSS1P1, ELL2P3, MROH2B, OR7E148P, PRR32, CTC-571O20.1, EGLN1P1,
USH1G, CUBNP3, VDAC1P3, KRT18P8, HLA-P, RP11-433O3.1, SLC17A1, ALOX15P2, AC109829.1, ASPRV1, SIGLEC17P, KCNJ18, RP11-434D2.10, CYP2G1P, NPIPB1P, CTA-85E5.6, GNL2P1, RP11-844G16.1, SLC45A1, RGS9BP, CTD-2651C21.3, RP5-1132H15.3, AC144838.3, NKAIN1P1, PCSK4,
TIFAB, CHCHD4P3, RP4-758J24.4, CBX1P4, VN1R51P, RP11-368M16.3, SLC16A6P1, BRI3P1, PEBP1P1, RP11-566K11.2, SERPINH1P1, DMAC1P1, HNRNPA1P14, RP1-300I2.2, CFAP119, RP11-447L10.1, SF3A3P2, AC090954.5, LIPN, CTC-490E21.12, PIP5K1P1, SH3GL1P1, SCML2P2, TBC1D3D, RP11-1281K21.2,
RPSAP70, CHODL, RP5-966M1.7, ACTBP7, ZAN, NPY2R, RDH8, HAUS6P3, HSD17B7P1, NLE1, SIRPB3P, AC018755.16, NPIPB7, CYB561D2, CTRB2, AQP8, ZNF285BP, RP1-145M24.1, LHX8, PDLIM1P4, RP4-740C4.5, RP11-19N8.2, AC092664.1, ARF4P4, HOXC8,
RP3-407E4.3, ADAMTS7P3, RP11-5P18.10, NPSR1, RP11-713H12.2, FAM131C, NF1P10, RP11-434I12.5, RP11-452D2.1, IGKV1-13, SERPINE3, RP11-517P14.7, NCLN, NF1P8, RP11-567G24.1, MNX1, PNLDC1, TRAV20, OR8B2, GAB4, SH3GL1P2, RP11-228M15.1, LDHAP1, RP11-73B8.1, CCDC178,
RP11-504G3.4, FOXS1, RFX6, NANOGNBP2, RP11-631M21.7, TRIM67, COLQ, HIGD1AP17, ART2P, CABP1, LHX3, SLC35G6, FEN1P1, LIPK, ABCB10P4, FAM166AP7, NRBF2P2, TNPO1P3, AIMP1P1, GLRA1, HSP90AB4P, RSPO1, NOX3, TAF9BP1, RP11-421K23.1,
ZFP57, NDUFB4P1, WFIKKN2, GFRA3, SAA4, BTBD18, CLCN1, TTLL11, RP11-561O4.1, SLC41A3, DRC1, FAM197Y3, SKOR1, RP11-589M4.4, SYT2, USP17L24, USP17L25, USP17L26, KRT83, RP11-153M7.1, KIAA0319, RP11-182J1.14, SLC66A1, DLX4, RHBDL1

Transcription factor: MYRFL (myelin regulatory factor like)
